Organism: Mus musculus
Source: miEAA, miRBase Seed family mature

microRNAs (1):
mmu-miR-1895

microRNA set: CCCCGAG
